Organism: Homo sapiens
Source: GTRD 20.06 (part 2 of 4)
Method: at least one ChIP-seq meta-cluster of the factor in the promoter, -1000 to +100 bp from the transcription start site

Bound genes, continued:
ENO3, ENO4, ENOPH1, ENOX1, ENOX2, ENPP3, ENSA, ENSG00000004866, ENSG00000063587, ENSG00000100101, ENSG00000105793, ENSG00000105889, ENSG00000111780, ENSG00000112541, ENSG00000115239, ENSG00000116957, ENSG00000119812, ENSG00000120709, ENSG00000124224, ENSG00000124593, ENSG00000130703, ENSG00000133961, ENSG00000137843, ENSG00000140650, ENSG00000141979,
ENSG00000142539, ENSG00000144455, ENSG00000144785, ENSG00000145075, ENSG00000145391, ENSG00000148362, ENSG00000151327, ENSG00000152926, ENSG00000156273, ENSG00000158169, ENSG00000158747, ENSG00000159216, ENSG00000159239, ENSG00000163156, ENSG00000163602, ENSG00000164053, ENSG00000165121, ENSG00000166272, ENSG00000166848, ENSG00000167774, ENSG00000167807, ENSG00000169093, ENSG00000170919, ENSG00000172014, ENSG00000174840,
ENSG00000176700, ENSG00000177822, ENSG00000178636, ENSG00000178882, ENSG00000180385, ENSG00000181135, ENSG00000182057, ENSG00000184220, ENSG00000185168, ENSG00000186184, ENSG00000186301, ENSG00000186369, ENSG00000186854, ENSG00000188002, ENSG00000188223, ENSG00000188365, ENSG00000196096, ENSG00000196295, ENSG00000196605, ENSG00000196741, ENSG00000196826, ENSG00000197099, ENSG00000197182, ENSG00000197912, ENSG00000198106,
ENSG00000198211, ENSG00000198948, ENSG00000200084, ENSG00000203321, ENSG00000203363, ENSG00000203441, ENSG00000203497, ENSG00000203546, ENSG00000203706, ENSG00000203709, ENSG00000203761, ENSG00000203804, ENSG00000204055, ENSG00000204060, ENSG00000204685, ENSG00000205361, ENSG00000205534, ENSG00000205622, ENSG00000206145, ENSG00000206417, ENSG00000206828, ENSG00000212978, ENSG00000213160, ENSG00000213228, ENSG00000213888,
ENSG00000213904, ENSG00000214347, ENSG00000214439, ENSG00000214559, ENSG00000214826, ENSG00000215154, ENSG00000215158, ENSG00000215447, ENSG00000215464, ENSG00000215838, ENSG00000220804, ENSG00000221990, ENSG00000223473, ENSG00000223475, ENSG00000223478, ENSG00000223508, ENSG00000223546, ENSG00000223635, ENSG00000223725, ENSG00000223745, ENSG00000223768, ENSG00000223782, ENSG00000223797, ENSG00000223935, ENSG00000224032,
ENSG00000224043, ENSG00000224086, ENSG00000224128, ENSG00000224157, ENSG00000224311, ENSG00000224358, ENSG00000224441, ENSG00000224505, ENSG00000224616, ENSG00000224647, ENSG00000224786, ENSG00000224897, ENSG00000224988, ENSG00000225046, ENSG00000225138, ENSG00000225205, ENSG00000225259, ENSG00000225302, ENSG00000225386, ENSG00000225675, ENSG00000225727, ENSG00000225806, ENSG00000225880, ENSG00000225969, ENSG00000225975,
ENSG00000225981, ENSG00000226200, ENSG00000226330, ENSG00000226419, ENSG00000226803, ENSG00000226856, ENSG00000226944, ENSG00000227036, ENSG00000227398, ENSG00000227492, ENSG00000227540, ENSG00000227543, ENSG00000227589, ENSG00000227671, ENSG00000227702, ENSG00000227706, ENSG00000227775, ENSG00000227959, ENSG00000228015, ENSG00000228043, ENSG00000228175, ENSG00000228201, ENSG00000228236, ENSG00000228242, ENSG00000228265,
ENSG00000228274, ENSG00000228288, ENSG00000228293, ENSG00000228323, ENSG00000228327, ENSG00000228350, ENSG00000228393, ENSG00000228404, ENSG00000228485, ENSG00000228624, ENSG00000228782, ENSG00000228801, ENSG00000228839, ENSG00000228903, ENSG00000229291, ENSG00000229388, ENSG00000229539, ENSG00000229582, ENSG00000229715, ENSG00000229766, ENSG00000229782, ENSG00000229862, ENSG00000230061, ENSG00000230185, ENSG00000230216,
ENSG00000230337, ENSG00000230415, ENSG00000230530, ENSG00000230555, ENSG00000230658, ENSG00000230955, ENSG00000231154, ENSG00000231160, ENSG00000231188, ENSG00000231294, ENSG00000231304, ENSG00000231566, ENSG00000231770, ENSG00000231840, ENSG00000231856, ENSG00000232065, ENSG00000232098, ENSG00000232104, ENSG00000232202, ENSG00000232480, ENSG00000233058, ENSG00000233098, ENSG00000233203, ENSG00000233246, ENSG00000233255,
ENSG00000233396, ENSG00000233825, ENSG00000233937, ENSG00000234062, ENSG00000234142, ENSG00000234233, ENSG00000234476, ENSG00000234494, ENSG00000234509, ENSG00000235058, ENSG00000235084, ENSG00000235214, ENSG00000235280, ENSG00000235354, ENSG00000235790, ENSG00000235910, ENSG00000235944, ENSG00000235945, ENSG00000236021, ENSG00000236200, ENSG00000236216, ENSG00000236269, ENSG00000236514, ENSG00000236519, ENSG00000236617,
ENSG00000236677, ENSG00000236751, ENSG00000237004, ENSG00000237021, ENSG00000237301, ENSG00000237352, ENSG00000237436, ENSG00000237753, ENSG00000237786, ENSG00000237854, ENSG00000237864, ENSG00000237879, ENSG00000237945, ENSG00000237947, ENSG00000238045, ENSG00000238058, ENSG00000238123, ENSG00000238166, ENSG00000238266, ENSG00000238290, ENSG00000239911, ENSG00000239969, ENSG00000239985, ENSG00000240063, ENSG00000240790,
ENSG00000241990, ENSG00000242073, ENSG00000242337, ENSG00000242759, ENSG00000243024, ENSG00000244036, ENSG00000244265, ENSG00000244300, ENSG00000244560, ENSG00000244573, ENSG00000244627, ENSG00000244879, ENSG00000245059, ENSG00000245322, ENSG00000245526, ENSG00000245694, ENSG00000245768, ENSG00000245904, ENSG00000245910, ENSG00000245958, ENSG00000246263, ENSG00000246323, ENSG00000246334, ENSG00000246560, ENSG00000246877,
ENSG00000246889, ENSG00000247199, ENSG00000247324, ENSG00000247373, ENSG00000247735, ENSG00000248050, ENSG00000248092, ENSG00000248101, ENSG00000248121, ENSG00000248275, ENSG00000248503, ENSG00000248693, ENSG00000248925, ENSG00000249085, ENSG00000249141, ENSG00000249330, ENSG00000249494, ENSG00000249572, ENSG00000249599, ENSG00000249650, ENSG00000249673, ENSG00000249846, ENSG00000249898, ENSG00000249967, ENSG00000250222,
ENSG00000250264, ENSG00000250362, ENSG00000250600, ENSG00000250629, ENSG00000250644, ENSG00000250762, ENSG00000250770, ENSG00000250900, ENSG00000250938, ENSG00000251003, ENSG00000251131, ENSG00000251151, ENSG00000251161, ENSG00000251209, ENSG00000251298, ENSG00000251396, ENSG00000251445, ENSG00000251569, ENSG00000252139, ENSG00000252211, ENSG00000253125, ENSG00000253133, ENSG00000253172, ENSG00000253258, ENSG00000253330,
ENSG00000253477, ENSG00000253553, ENSG00000253603, ENSG00000253618, ENSG00000253695, ENSG00000253720, ENSG00000253917, ENSG00000253930, ENSG00000254483, ENSG00000254610, ENSG00000254678, ENSG00000254732, ENSG00000254762, ENSG00000254791, ENSG00000254854, ENSG00000254860, ENSG00000254929, ENSG00000254979, ENSG00000255104, ENSG00000255121, ENSG00000255139, ENSG00000255198, ENSG00000255226, ENSG00000255234, ENSG00000255236,
ENSG00000255254, ENSG00000255330, ENSG00000255339, ENSG00000255432, ENSG00000255439, ENSG00000255507, ENSG00000255508, ENSG00000255513, ENSG00000255517, ENSG00000255663, ENSG00000255835, ENSG00000255872, ENSG00000255921, ENSG00000255966, ENSG00000255992, ENSG00000256028, ENSG00000256030, ENSG00000256073, ENSG00000256100, ENSG00000256128, ENSG00000256377, ENSG00000256407, ENSG00000256500, ENSG00000256566, ENSG00000256591,
ENSG00000256594, ENSG00000256632, ENSG00000256646, ENSG00000256725, ENSG00000256825, ENSG00000256861, ENSG00000256879, ENSG00000256950, ENSG00000256966, ENSG00000257052, ENSG00000257135, ENSG00000257137, ENSG00000257155, ENSG00000257252, ENSG00000257303, ENSG00000257327, ENSG00000257341, ENSG00000257433, ENSG00000257489, ENSG00000257512, ENSG00000257921, ENSG00000258017, ENSG00000258048, ENSG00000258101, ENSG00000258186,
ENSG00000258285, ENSG00000258311, ENSG00000258325, ENSG00000258384, ENSG00000258404, ENSG00000258457, ENSG00000258465, ENSG00000258503, ENSG00000258519, ENSG00000258539, ENSG00000258568, ENSG00000258620, ENSG00000258633, ENSG00000258653, ENSG00000258665, ENSG00000258674, ENSG00000258677, ENSG00000258704, ENSG00000258748, ENSG00000258752, ENSG00000258777, ENSG00000258790, ENSG00000258924, ENSG00000259053, ENSG00000259060,
ENSG00000259132, ENSG00000259164, ENSG00000259235, ENSG00000259251, ENSG00000259316, ENSG00000259347, ENSG00000259349, ENSG00000259404, ENSG00000259424, ENSG00000259467, ENSG00000259475, ENSG00000259522, ENSG00000259577, ENSG00000259595, ENSG00000259609, ENSG00000259687, ENSG00000259700, ENSG00000259784, ENSG00000259788, ENSG00000259826, ENSG00000259843, ENSG00000259863, ENSG00000259867, ENSG00000259943, ENSG00000259984,
ENSG00000260000, ENSG00000260007, ENSG00000260018, ENSG00000260031, ENSG00000260081, ENSG00000260093, ENSG00000260170, ENSG00000260213, ENSG00000260219, ENSG00000260233, ENSG00000260274, ENSG00000260285, ENSG00000260342, ENSG00000260352, ENSG00000260404, ENSG00000260450, ENSG00000260459, ENSG00000260475, ENSG00000260493, ENSG00000260498, ENSG00000260526, ENSG00000260565, ENSG00000260608, ENSG00000260641, ENSG00000260669,
ENSG00000260702, ENSG00000260729, ENSG00000260735, ENSG00000260742, ENSG00000260774, ENSG00000260778, ENSG00000260806, ENSG00000260874, ENSG00000260899, ENSG00000260927, ENSG00000260992, ENSG00000261029, ENSG00000261067, ENSG00000261071, ENSG00000261147, ENSG00000261202, ENSG00000261220, ENSG00000261242, ENSG00000261420, ENSG00000261423, ENSG00000261431, ENSG00000261439, ENSG00000261459, ENSG00000261487, ENSG00000261553,
ENSG00000261595, ENSG00000261832, ENSG00000261884, ENSG00000261886, ENSG00000262099, ENSG00000262304, ENSG00000262481, ENSG00000262587, ENSG00000262633, ENSG00000262660, ENSG00000262728, ENSG00000262879, ENSG00000263020, ENSG00000263063, ENSG00000263212, ENSG00000263293, ENSG00000263307, ENSG00000263809, ENSG00000263884, ENSG00000263917, ENSG00000264070, ENSG00000264187, ENSG00000264300, ENSG00000264589, ENSG00000264668,
ENSG00000264772, ENSG00000264920, ENSG00000265008, ENSG00000265257, ENSG00000265342, ENSG00000265451, ENSG00000266441, ENSG00000266824, ENSG00000266904, ENSG00000266929, ENSG00000266950, ENSG00000266959, ENSG00000266969, ENSG00000267001, ENSG00000267002, ENSG00000267036, ENSG00000267059, ENSG00000267110, ENSG00000267120, ENSG00000267140, ENSG00000267173, ENSG00000267179, ENSG00000267188, ENSG00000267228, ENSG00000267261,
ENSG00000267282, ENSG00000267314, ENSG00000267322, ENSG00000267334, ENSG00000267340, ENSG00000267383, ENSG00000267395, ENSG00000267422, ENSG00000267477, ENSG00000267530, ENSG00000267552, ENSG00000267598, ENSG00000267737, ENSG00000267740, ENSG00000267751, ENSG00000267764, ENSG00000267852, ENSG00000267858, ENSG00000268061, ENSG00000268107, ENSG00000268133, ENSG00000268173, ENSG00000268186, ENSG00000268230, ENSG00000268400,
ENSG00000268643, ENSG00000268744, ENSG00000268750, ENSG00000268790, ENSG00000268858, ENSG00000268870, ENSG00000268889, ENSG00000269026, ENSG00000269038, ENSG00000269054, ENSG00000269139, ENSG00000269145, ENSG00000269303, ENSG00000269307, ENSG00000269388, ENSG00000269473, ENSG00000269476, ENSG00000269590, ENSG00000269646, ENSG00000269755, ENSG00000269859, ENSG00000269921, ENSG00000270024, ENSG00000270136, ENSG00000270299,
ENSG00000270419, ENSG00000270604, ENSG00000270607, ENSG00000270673, ENSG00000270761, ENSG00000270876, ENSG00000270980, ENSG00000271040, ENSG00000271099, ENSG00000271119, ENSG00000271361, ENSG00000271380, ENSG00000271576, ENSG00000271741, ENSG00000271784, ENSG00000271853, ENSG00000271855, ENSG00000271888, ENSG00000271918, ENSG00000271938, ENSG00000272057, ENSG00000272086, ENSG00000272104, ENSG00000272146, ENSG00000272172,
ENSG00000272192, ENSG00000272259, ENSG00000272269, ENSG00000272273, ENSG00000272277, ENSG00000272297, ENSG00000272384, ENSG00000272410, ENSG00000272438, ENSG00000272459, ENSG00000272523, ENSG00000272524, ENSG00000272525, ENSG00000272617, ENSG00000272645, ENSG00000272647, ENSG00000272657, ENSG00000272662, ENSG00000272663, ENSG00000272677, ENSG00000272679, ENSG00000272693, ENSG00000272721, ENSG00000272741, ENSG00000272752,
ENSG00000272762, ENSG00000272822, ENSG00000272853, ENSG00000272869, ENSG00000272888, ENSG00000272894, ENSG00000272916, ENSG00000272921, ENSG00000272931, ENSG00000272933, ENSG00000272969, ENSG00000272980, ENSG00000272994, ENSG00000273004, ENSG00000273025, ENSG00000273049, ENSG00000273106, ENSG00000273154, ENSG00000273155, ENSG00000273179, ENSG00000273184, ENSG00000273217, ENSG00000273269, ENSG00000273299, ENSG00000273331,
ENSG00000273345, ENSG00000273432, ENSG00000273472, ENSG00000273571, ENSG00000273596, ENSG00000273654, ENSG00000273674, ENSG00000273734, ENSG00000273812, ENSG00000273961, ENSG00000274259, ENSG00000274322, ENSG00000274430, ENSG00000274605, ENSG00000274760, ENSG00000274874, ENSG00000274922, ENSG00000274934, ENSG00000275038, ENSG00000275294, ENSG00000275515, ENSG00000275630, ENSG00000275646, ENSG00000275674, ENSG00000276116,
ENSG00000276784, ENSG00000276991, ENSG00000277072, ENSG00000277108, ENSG00000277142, ENSG00000277269, ENSG00000277324, ENSG00000277460, ENSG00000277502, ENSG00000277511, ENSG00000277524, ENSG00000277602, ENSG00000277755, ENSG00000277830, ENSG00000278013, ENSG00000278050, ENSG00000278144, ENSG00000278200, ENSG00000278334, ENSG00000278861, ENSG00000278922, ENSG00000278952, ENSG00000278962, ENSG00000278963, ENSG00000279048,
ENSG00000279069, ENSG00000279140, ENSG00000279152, ENSG00000279212, ENSG00000279257, ENSG00000279259, ENSG00000279283, ENSG00000279362, ENSG00000279363, ENSG00000279407, ENSG00000279430, ENSG00000279444, ENSG00000279450, ENSG00000279584, ENSG00000279590, ENSG00000279613, ENSG00000279673, ENSG00000279689, ENSG00000279691, ENSG00000279708, ENSG00000279742, ENSG00000279744, ENSG00000279758, ENSG00000279799, ENSG00000279827,
ENSG00000279840, ENSG00000279865, ENSG00000279879, ENSG00000279886, ENSG00000279901, ENSG00000279988, ENSG00000280042, ENSG00000280046, ENSG00000280129, ENSG00000280152, ENSG00000280161, ENSG00000280186, ENSG00000280187, ENSG00000280211, ENSG00000280247, ENSG00000280277, ENSG00000280303, ENSG00000280326, ENSG00000280367, ENSG00000280417, ENSG00000280426, ENSG00000280440, ENSG00000280530, ENSG00000280607, ENSG00000280671,
ENSG00000280717, ENSG00000280778, ENSG00000280987, ENSG00000281010, ENSG00000281311, ENSG00000281348, ENSG00000281501, ENSG00000281938, ENSG00000282278, ENSG00000282381, ENSG00000282682, ENSG00000282827, ENSG00000282836, ENSG00000282840, ENSG00000282996, ENSG00000283138, ENSG00000283143, ENSG00000283156, ENSG00000283162, ENSG00000283208, ENSG00000283245, ENSG00000283321, ENSG00000283332, ENSG00000283352, ENSG00000283403,
ENSG00000283411, ENSG00000283515, ENSG00000283549, ENSG00000283563, ENSG00000283590, ENSG00000283635, ENTPD1-AS1, ENTPD5, ENTPD6, ENTR1, ENTREP2, ENTREP3, ENY2, EOLA1, EOLA1-DT, EOLA2, EOLA2-DT, EP400, EP400P1, EPB41, EPB41L1, EPB41L4B, EPB42, EPC1, EPC1-AS1,
EPC2, EPCIP-AS1, EPHA10, EPHA2, EPHA3, EPHA6, EPHA8, EPHB1, EPHB4, EPHX1, EPM2A, EPN1, EPOR, EPRS1, EPS15, EPS15-AS1, EPS15L1, EPS8L1, ERAL1, ERAP2, ERBB3, ERC1, ERCC1, ERCC3, ERCC4,
ERCC5, ERCC6, ERCC6L, ERCC6L2, ERCC6L2-AS1, ERCC8, ERF, ERG28, ERGIC1, ERGIC3, ERH, ERI1, ERI2, ERI3, ERICH1, ERICH6, ERICH6-AS1, ERICH6B, ERLEC1, ERLIN1, ERLIN2, ERMAP, ERMARD, ERMP1, ERN1,
ERO1A, ERP29, ERP44, ERRFI1, ERV3-1, ERVE-5, ERVK3-1, ESAM, ESAM-AS1, ESCO1, ESCO2, ESD, ESF1, ESPL1, ESPN, ESR2, ESRP2, ESRRA, ESRRG, ESS2, ESYT1, ESYT2, ETF1, ETFA, ETFB,
ETFBKMT, ETFRF1, ETHE1, ETNK1, ETNK1-DT, ETNK2, ETS2, ETV2, ETV3, ETV6, EVA1C, EVI5, EVI5L, EVPL, EVPLL, EWSR1, EXD1, EXD3, EXO1, EXOC1, EXOC2, EXOC3, EXOC3L1, EXOC3L4, EXOC5,
EXOC6, EXOC8, EXOG, EXOSC1, EXOSC10, EXOSC2, EXOSC3, EXOSC4, EXOSC5, EXOSC6, EXOSC7, EXOSC9, EXTL2, EXTL3, EYA3, EYA4, EZH1, EZH2, EZR, EZR-AS1, F12, F8, FAABTP, FAAH, FAAP20,
FAAP24, FABP3, FABP5P3, FADD, FADS1, FADS2, FADS3, FAF1, FAH, FAHD1, FAHD2A, FAIM, FALEC, FAM107B, FAM110A, FAM111A, FAM111A-DT, FAM114A2, FAM117A, FAM117B, FAM120A, FAM120AOS, FAM120B, FAM120C, FAM124A,
FAM131A, FAM131B-AS2, FAM133B, FAM135A, FAM135A-AS1, FAM13A, FAM13C, FAM156A, FAM161A, FAM161B, FAM162A, FAM168A, FAM169BP, FAM171B, FAM174A, FAM174A-DT, FAM174B, FAM174C, FAM184B, FAM185A, FAM187A, FAM193A, FAM193B, FAM199X, FAM204A,
FAM216A, FAM217B, FAM219A, FAM219B, FAM21EP, FAM220A, FAM222A, FAM222A-AS1, FAM222B, FAM227A, FAM227B, FAM228B, FAM229B, FAM234A, FAM234B, FAM241B, FAM24B, FAM32A, FAM3C, FAM43A, FAM47E, FAM47E-STBD1, FAM50A, FAM53B, FAM76A,
FAM76B, FAM78A, FAM78B, FAM81A, FAM86B1, FAM86B3P, FAM86C1P, FAM86C2P, FAM86DP, FAM86EP, FAM86FP, FAM86GP, FAM86HP, FAM86JP, FAM86KP, FAM89B, FAM90A1, FAM91A1, FAM9B, FAN1, FANCA, FANCB, FANCD2, FANCE, FANCG,
FANCI, FANCL, FANCM, FANK1, FAR2-AS1, FARP2, FARS2, FARSA, FARSB, FASN, FASTK, FASTKD1, FASTKD2, FASTKD3, FASTKD4, FAT1, FAU, FAXDC2, FBF1, FBH1, FBL, FBLL1, FBLN1, FBRS, FBXL12,
FBXL13, FBXL14, FBXL15, FBXL16, FBXL18, FBXL19, FBXL19-AS1, FBXL2, FBXL20, FBXL3, FBXL5, FBXL6, FBXL8, FBXL9P, FBXO10, FBXO11, FBXO15, FBXO16, FBXO21, FBXO22, FBXO24, FBXO25, FBXO28, FBXO31, FBXO32,
FBXO33, FBXO34, FBXO34-AS1, FBXO36, FBXO38, FBXO4, FBXO42, FBXO45, FBXO46, FBXO48, FBXO5, FBXO7, FBXO9, FBXW11, FBXW2, FBXW4, FBXW5, FBXW7, FBXW8, FBXW9, FCF1, FCHO1, FCHSD2, FCSK, FDFT1,
FDPS, FDX2, FDXR, FECH, FEM1C, FEN1, FENDRR, FER, FER1L4, FERMT1, FERRY3, FEV, FGD5-AS1, FGF14-AS2, FGF14-IT1, FGF22, FGF9, FGFR1, FGFR1OP2, FGFR4, FGFRL1, FGGY, FH, FHAD1, FHIP1A,
FHIP1A-DT, FHIP1B, FHL1, FHL1P1, FIBCD1, FIBP, FIGN, FIGNL1, FIP1L1, FIRRE, FIS1, FITM2, FIZ1, FJX1, FKBP10, FKBP11, FKBP14, FKBP15, FKBP1A, FKBP2, FKBP3, FKBP4, FKBP5, FKBP7, FKBP8,
FKBP9, FKBPL, FKRP, FLAD1, FLCN, FLG-AS1, FLII, FLJ13224, FLJ30679, FLJ33534, FLJ46284, FLNA, FLOT1, FLT3, FLVCR1, FLVCR1-DT, FLVCR2, FLYWCH1, FLYWCH2, FMN2, FMNL2, FMNL3, FMO5, FN3KRP, FNBP1,
FNBP4, FNDC3A, FNDC3B, FNDC9, FNIP1, FNTA, FNTB, FO704657.1, FOS, FOSB, FOSL1, FOSL2, FOSL2-AS1, FOXA3, FOXC1, FOXF1, FOXJ1, FOXJ2, FOXJ3, FOXK1, FOXK2, FOXL1, FOXM1, FOXN2, FOXN3,
FOXN3-AS1, FOXN4, FOXO1, FOXO3, FOXO4, FOXP1, FOXP2, FOXP4, FOXP4-AS1, FOXRED1, FOXRED2, FPGS, FPGT, FPGT-TNNI3K, FRA10AC1, FRAT1, FRAT2, FRG1, FRG1-DT, FRMD3, FRMD5, FRMD8, FRRS1, FRS3, FRY,
FSAF1, FSCN1, FSCN2, FSD1, FSD1L, FSIP1, FST, FSTL3, FTCD, FTCDNL1, FTO, FTSJ1, FTSJ3, FUBP1, FUBP3, FUNDC2, FUS, FUT8, FUZ, FXN, FXYD4, FXYD5, FYCO1, FYN, FYTTD1,
FZD7, FZD9, FZR1, G2E3, G3BP1, G3BP2, G6PC3, G6PD, GAB2, GABARAP, GABARAPL1, GABARAPL2, GABBR1, GABBR2, GABPA, GABPB1, GABRA1, GABRA2, GABRB3, GABRG2, GADD45A, GADD45B, GADD45G, GADD45GIP1, GAK,
GAL, GALE, GALK2, GALM, GALNS, GALNT1, GALNT11, GALNT18, GALNT2, GALNT3, GALNT7, GALNT9, GALT, GAN, GANAB, GANC, GAPDH, GAPVD1, GAR1, GAR1-DT, GARIN5A, GARNL3, GARS1, GART, GAS2L1,
GAS2L3, GAS5, GAS7, GATA2, GATAD1, GATAD2A, GATAD2B, GATB, GATC, GATD1, GATD1-DT, GATM, GBA1, GBA2, GBF1, GCA, GCAT, GCC1, GCC2, GCDH, GCLC, GCLM, GCN1, GCNT2, GCSH,
GCSIR, GDAP1, GDAP2, GDE1, GDF15, GDF5, GDF9, GDI1, GDI2, GDPD1, GDPD5, GDPGP1, GEMIN2, GEMIN4, GEMIN5, GEMIN6, GEMIN7, GEMIN8, GEN1, GET1, GET3, GET4, GFER, GFI1B, GFM1,
GFM2, GFOD1, GFOD2, GFOD3P, GFPT1, GFUS, GGA2, GGA3, GGCT, GGCX, GGH, GGN, GGNBP2, GGTA1, GHR, GID4, GID8, GIGYF2, GIHCG, GIN1, GINM1, GINS1, GINS2, GINS3, GINS4,
GIPC1, GIPC2, GIPR, GIT1, GIT2, GJA3, GK, GK5, GLA, GLB1, GLB1L, GLB1L2, GLCCI1, GLCE, GLE1, GLG1, GLI2, GLI4, GLIS2-AS1, GLMN, GLOD4, GLRA1, GLRA3, GLRX2, GLRX3,
GLRX5, GLS, GLT8D1, GLT8D2, GLTC1, GLTP, GLUD1, GLUD1P2, GLUL, GLYATL1, GLYR1, GM2A, GMCL1, GMDS-DT, GMEB2, GMFB, GMPPA, GMPPB, GMPR, GMPR2, GMPS, GNA12, GNA13, GNA15-DT, GNAI2,
GNAI3, GNAO1, GNAO1-DT, GNAQ, GNAS, GNAT2, GNAZ, GNB1, GNB1-DT, GNB1L, GNB2, GNB4, GNE, GNG12-AS1, GNL1, GNL2, GNL3, GNPAT, GNPDA1, GNPDA2, GNPNAT1, GNPTAB, GNPTG, GNRHR2, GNS,
GOLGA1, GOLGA2, GOLGA3, GOLGA4, GOLGA4-AS1, GOLGA5, GOLGA8A, GOLGA8B, GOLGB1, GOLIM4, GOLM2, GOLPH3, GOLPH3L, GOLT1B, GON4L, GON7, GOPC, GORAB-AS1, GORASP1, GORASP2, GOSR1, GOSR2, GOT2, GP1BB, GP6,
GPAA1, GPALPP1, GPAM, GPANK1, GPAT4, GPATCH11, GPATCH2, GPATCH3, GPATCH4, GPBP1, GPBP1L1, GPC1, GPCPD1, GPD1, GPD2, GPHN, GPHRA, GPHRB, GPI, GPLD1, GPN1, GPN3, GPR107, GPR108, GPR137,
GPR146, GPR151, GPR157, GPR158, GPR161, GPR176, GPR176-DT, GPR180, GPR3, GPR61, GPRASP3, GPRC5B, GPRC5C, GPRC5D-AS1, GPS1, GPS2, GPSM1, GPSM2, GPSM3, GPT, GPT2, GPX1, GPX4, GRAMD1A, GRAMD1C,
GRAMD4, GRB10, GRB2, GREB1L, GREB1L-DT, GREM1, GRHL1, GRHPR, GRIA2, GRIK5, GRIN1, GRIN2B, GRK4, GRK5, GRM5, GRN, GRPEL1, GRPEL2, GRSF1, GRWD1, GSE1, GSEC, GSK3A, GSK3B-DT, GSKIP,
GSPT1, GSR, GSTCD, GSTO1, GSTO2, GSTP1, GSTZ1, GTF2A1, GTF2A1-AS1, GTF2A2, GTF2B, GTF2E1, GTF2E2, GTF2F1, GTF2F2, GTF2H1, GTF2H2C, GTF2H3, GTF2H4, GTF2H5, GTF2I, GTF2IP12, GTF2IRD1P1, GTF3A, GTF3C1,
GTF3C2, GTF3C2-AS2, GTF3C4, GTF3C5, GTF3C6, GTPBP1, GTPBP2, GTPBP3, GTPBP4, GTPBP6, GTPBP8, GTSE1, GTSE1-DT, GTSF1, GUCD1, GUCY1A2, GUF1, GUK1, GUSB, GUSBP1, GUSBP11, GUSBP2, GVQW3, GXYLT2, GYG1,
GYPE, GYS1, GZF1, H1-10, H1-4, H1-9P, H2AC10P, H2AC11, H2AC12, H2AC13, H2AC15, H2AC16, H2AC17, H2AC21, H2AC25, H2AL3, H2AX, H2AZ1, H2AZ2-DT, H2BC10, H2BC12, H2BC13, H2BC15, H2BC16P, H2BC17,
H2BC18, H2BC20P, H2BC26, H2BC27P, H2BC6, H2BC9, H3-3B, H3C10, H3C12, H3C4, H3C7, H3C9P, H4C1, H4C16, H4C2, H4C3, H4C4, H4C8, H6PD, HABP4, HACD1, HACD3, HACE1, HACL1, HACL2,
HADH, HADHB, HAGH, HAGHL, HAPSTR1, HARS1, HARS2, HAS2-AS1, HAS3, HASPIN, HAT1, HAUS2, HAUS3, HAUS5, HAUS5-DT, HAUS7, HAUS8, HAX1, HBEGF, HBP1, HBS1L, HCCS, HCCS-DT, HCFC1, HCFC1R1,
HCFC2, HCG18, HCG20, HCG25, HCG27, HCN1, HCN3, HDAC10, HDAC2, HDAC4, HDAC4-AS1, HDAC5, HDAC6, HDAC7, HDDC3, HDGF, HDGFL2, HDHD2, HDHD5, HDHD5-AS1, HDIP1, HDLBP, HEATR1, HEATR3, HEATR4,
HEATR5A, HEATR5A-DT, HEATR5B, HECA, HECTD3, HEG1, HELB, HELLS, HELQ, HELZ, HEMGN, HEMK1, HEMK2, HERC1, HERC2P9, HERC3, HERC4, HERC5, HERPUD1, HERPUD2, HERPUD2-AS1, HES1, HES4, HES5, HES6,
HESX1, HEXA, HEXA-AS1, HEXB, HEXD, HEXIM2, HEY1, HEY2, HEY2-AS1, HFE, HGH1, HGS, HHATL, HIBADH, HIBCH, HID1, HIF1A, HIF1AN, HIGD2A, HIGD2B, HILPDA, HILPDA-AS1, HINFP, HINT1, HINT3,
HIP1, HIPK1, HIPK1-AS1, HIPK2, HIPK3, HIRA, HIRIP3, HIST1H3B, HIST1H3C, HIVEP1, HJURP, HJV, HK1, HK2, HK2-DT, HLA-DMA, HLCS, HLCS-AS1, HLF, HLTF, HM13, HMBS, HMCES, HMG20A, HMG20B,
HMGA1, HMGA2, HMGB1, HMGB2, HMGB3, HMGB3P22, HMGB3P29, HMGCL, HMGCR, HMGCS1, HMGN1, HMGN2, HMGN3, HMGN4, HMGXB3, HMMR, HMOX1, HMOX2, HMX3, HNRNPA1, HNRNPA3, HNRNPAB, HNRNPC, HNRNPD, HNRNPDL,
HNRNPF, HNRNPH1, HNRNPH2, HNRNPH3, HNRNPL, HNRNPLL, HNRNPM, HNRNPR, HNRNPU, HNRNPUL1, HNRNPUL2, HNRNPUL2-BSCL2, HOGA1, HOMER1, HOMER2, HOMEZ, HOOK2, HOOK3, HOXA10, HOXA11-AS, HOXA5, HOXC-AS1, HOXC10, HOXC13, HOXC13-AS,
HOXC9, HP1BP3, HPCAL1, HPCAL4, HPDL, HPF1, HPRT1, HPS1, HPS3, HPS4, HPS5, HPS6, HPSE, HRAS, HRC, HRH3, HRK, HROB, HS1BP3, HS2ST1, HS3ST3A1, HS6ST3, HSBP1, HSBP1L1, HSCB,
HSD11B1L, HSD11B2, HSD17B10, HSD17B4, HSD17B6, HSD17B7, HSD17B8, HSD3B7, HSDL1, HSF1, HSF2, HSF2BP, HSF4, HSP90AA1, HSP90AB1, HSP90B1, HSPA12A, HSPA14, HSPA1B, HSPA2, HSPA2-AS1, HSPA4, HSPA4L, HSPA5, HSPA5-DT,
HSPA6, HSPA8, HSPA9, HSPB1, HSPB6, HSPB9, HSPBAP1, HSPBP1, HSPD1, HSPE1, HSPE1-MOB4, HSPG2, HSPH1, HTATIP2, HTATSF1, HTD2, HTR1B, HTR3A, HTR5A, HTRA2, HTT, HTT-AS, HYAL2, HYAL3, HYCC1,
HYCC2, HYDIN, HYKK, HYOU1, HYPK, IAH1, IARS1, IARS2, IBA57, IBA57-DT, IBTK, ICAM1, ICAM3, ICAM4-AS1, ICAM5, ICE1, ICE2, ICMT, ICMT-DT, ID1, ID2, ID2-AS1, ID3, ID4, IDH1,
IDH1-AS1, IDH3A, IDH3B, IDH3G, IDI1, IDUA, IER2, IER3, IER3IP1, IER5L, IFFO2, IFI16, IFI27L1, IFI30, IFI35, IFI6, IFIT2, IFNAR1, IFNAR2, IFRD1, IFRD2, IFT122, IFT140, IFT172, IFT20,
IFT22, IFT25, IFT27, IFT38, IFT43, IFT46, IFT52, IFT54, IFT56, IFT57, IFT74, IFT74-AS1, IFT80, IFT81, IGBP1, IGDCC4, IGF2BP1, IGF2BP2, IGF2BP3, IGF2R, IGFBP3, IGFBP6, IGFBPL1, IGFLR1, IGHMBP2,
IGLV1-47, IGSF11, IGSF9, IK, IKBIP, IKBKB, IKBKB-DT, IKBKG, IKZF2, IKZF3, IKZF4, IKZF5, IL10RA, IL12RB2, IL13RA2, IL15RA, IL17D, IL17RB, IL17RC, IL18R1, IL1R1, IL1RAP, IL23A, IL32, IL34,
IL4I1, IL5, IL5RA, ILDR2, ILF2, ILF3, ILF3-DT, ILK, IMMP1L, IMMP2L, IMMT, IMP3, IMP4, IMPACT, IMPDH1, IMPDH2, INAFM1, INCA1, INCENP, INF2, ING1, ING2, ING5, INKA2, INO80,
INO80B, INO80B-WBP1, INO80C, INO80D, INO80E, INPP4A, INPP5A, INPP5B, INPP5E, INPP5K, INSIG1, INSIG1-DT, INSIG2, INSM1, INSR, INTS1, INTS10, INTS11, INTS12, INTS13, INTS14, INTS15, INTS3, INTS4, INTS5,
INTS6, INTS6-AS1, INTS6L, INTS6L-AS1, INTS7, INTS8, INTU, INVS, IP6K1, IP6K2, IPMK, IPO11, IPO13, IPO4, IPO5, IPO7, IPO8, IPO9-AS1, IQANK1, IQCB1, IQCC, IQCE, IQCH, IQCH-AS1, IQCK,
IQCN, IQGAP1, IQGAP2, IQGAP3, IQSEC1, IQSEC3P3, IQUB, IRAG1-AS1, IRAK1BP1, IRAK4, IREB2, IRF1, IRF2, IRF2-DT, IRF2BP2, IRF2BPL, IRF3, IRF9, IRGQ, IRS2, ISCA1, ISCA2, ISCU, ISG15, ISG20,
ISG20L2, ISL1, ISL1-DT, ISLR2, ISM2, ISOC1, ISOC2, IST1, ISY1, ISY1-RAB43, ISYNA1, ITCH, ITFG1, ITFG2, ITFG2-AS1, ITGA3, ITGA6, ITGA7, ITGA9, ITGA9-AS1, ITGAE, ITGB1, ITGB1-DT, ITGB3BP, ITGB4,
ITPA, ITPK1, ITPKC, ITPR1, ITPR1-DT, ITPR3, ITPRID2, ITPRIP, ITSN1, ITSN2, IVD, IVNS1ABP, IWS1, IZUMO1, IZUMO4, JADE1, JADE2, JAG1, JAG2, JAGN1, JAK1, JAK3, JAKMIP1-DT, JAM3, JARID2,
JARID2-AS1, JKAMP, JMJD1C, JMJD4, JMJD6, JMJD8, JMY, JOSD1, JOSD2, JPH1, JPH2, JPT1, JPT2, JPX, JRK, JRKL, JSRP1, JUNB, JUND, JUP, KANK1, KANK2, KANSL1, KANSL1-AS1, KANSL1L

Factor: MXI1 (MAX interactor 1, dimerization protein)
